mekk2
Homo sapiens, Harmonizome dataset GeneRIF Biological Term Annotations

Set type: biological term
Association: gene-biological term associations from literature-supported statements describing functions of genes
Measurement: association by literature curation

Genes (11):
- PXN (paxillin)
- MIR20A (microRNA 20a)
- LAD1 (ladinin 1)
- EGF (epidermal growth factor)
- MAP3K11 (mitogen-activated protein kinase kinase kinase 11)
- MAPK7 (mitogen-activated protein kinase 7)
- MIR17 (microRNA 17)
- NFKB1 (nuclear factor kappa B subunit 1)
- MAP3K2 (mitogen-activated protein kinase kinase kinase 2)
- XIAP (X-linked inhibitor of apoptosis)
- MAPKAP1 (MAPK associated protein 1)
